# CUUGCAU

Organism: Mus musculus
Source: miEAA, miRBase Seed family mature

microRNAs (1):
- mmu-miR-7241-5p
